Organism: Dictyostelium discoideum
Source: Gene Ontology annotations
Aspect: molecular function
Evidence codes: IBA biological aspect of ancestor

Genes annotated directly (1):
- pigW (phosphatidylinositol glycan, class W): enables, IBA

GO term: glucosaminyl-phosphatidylinositol O-acyltransferase activity
Catalysis of the reaction: 6-(alpha-D-glucosaminyl)-1-(1,2-diacyl-sn-glycero-3-phospho)-1D-myo-inositol + fatty acyl-CoA = 2-acyl-6-(alpha-D-glucosaminyl)-1-(1,2-diacyl-sn-glycero-3-phospho)-1D-myo-inositol + CoA.
Identifier: GO:0032216
Synonyms: glucosaminyl-phosphotidylinositol O-acyltransferase activity
Parent terms: is a acyltransferase activity, transferring groups other than amino-acyl groups
